# chloride transport (GO:0006821)

Organism: Caenorhabditis elegans
Source: WormEnrichr library GO Biological Process GeneRIF Predicted zscore
Set type: genes predicted for the term from their co-expression with genes already linked to it

Genes (200):
acy-3, nep-17, sma-10, unk-1, pghm-1, klp-4, nrx-1, seb-3, egl-19, unc-9, mca-3, lev-10, kin-2, lgc-39, unc-13, npr-28, mans-2, lec-3, ncx-4, plc-1, ceh-18, dgk-5, dpf-1, glt-1, unc-10,
rbf-1, tat-2, tax-6, itx-1, mbl-1, pat-12, ZK121.2, K03A11.5, Y32F6A.4, bar-1, pfk-1.1, pitp-1, B0303.11, lin-18, unc-80, mfsd-6, dyn-1, tmc-1, nep-22, gar-2, pdfr-1, pcp-1, xbx-5, kcnl-1, cest-26,
tom-1, ckr-2, glt-4, jph-1, camt-1, K11D9.3, tpa-1, dmsr-1, trak-1, pept-3, unc-104, egl-10, hda-4, math-26, rpy-1, cab-1, ncr-1, unc-14, ncs-2, K05F1.6, mec-1, unc-7, mct-4, cha-1, Y105C5A.15,
H11E01.3, kcc-2, ncx-1, C26D10.6, F54G2.1, snt-5, gem-1, H10E21.5, del-6, abts-3, vha-11, dgk-1, F21D12.3, cdka-1, vha-15, cpna-5, C34F6.10, gpcp-1, ZC581.9, nkb-1, ampd-1, cpna-1, ifb-2, pde-6, itr-1,
R07E3.1, zyx-1, unc-36, aat-5, srlf-32, vha-6, gcy-28, lim-9, aexr-3, rskn-2, pept-1, kvs-5, exp-2, unc-58, dlk-1, snf-3, pde-1, vha-16, Y70G10A.3, ipgm-1, saeg-1, kcc-1, dop-5, adt-2, pde-4,
dop-2, T23F2.2, cccp-1, F07A11.4, mca-2, scd-2, clip-1, catp-7, azin-1, prdh-1, lgc-50, nlp-14, tyra-3, nep-21, aldo-1, sipa-1, W05F2.7, klf-1, clh-2, unc-43, DH11.5, gbb-2, kin-29, mgl-2, unc-79,
ifa-1, ifb-1, rig-6, unc-2, nca-2, nep-26, srr-4, T12A7.2, lgc-56, snt-4, nep-2, trk-1, rege-1, mct-3, T19D12.6, F49E2.2, shl-1, qui-1, nkb-3, unc-18, cah-3, acy-4, lin-14, hif-1, avr-15,
ncx-2, unc-103, aex-3, ctsa-3.1, ilcr-1, ida-1, mpz-1, egl-8, fbl-1, egl-21, gtl-1, T28D6.5, dmsr-8, hir-1, nep-11, ptr-24, pes-7, gbb-1, kin-1, ace-2, lfi-1, F32B5.7, vha-5, eat-6, mrp-1
